Disease: erythrokeratodermia variabilis et progressiva 2
Species: Xenopus tropicalis
Database: Alliance of Genome Resources disease annotations
Description: An erythrokeratodermia variabilis that is characterized by persistent plaque-like or generalized hyperkeratosis and transient red patches of variable size, shape, and location and that has material basis in heterozygous mutation in the gene encoding connexin-30.3 (GJB4) on chromosome 1p34.
Identifier: DOID:0080248
Synonyms: EKVP2; GJB4-RELATED CONDITION; GJB4-RELATED DISORDERS
Parent terms: is a erythrokeratodermia variabilis; is a autosomal dominant disease
Evidence codes: IEA electronic annotation

Associated genes (1):
- gjb4 (gap junction protein beta 4): implicated via orthology, IEA based on GJB4 (Hsa)
